Organism: Homo sapiens
Source: Harmonizome dataset DisGeNET Gene-Phenotype Associations
Set type: phenotype
Association: gene-phenotype associations curated from genetic association studies
Measurement: genetic association by data aggregation from genome-wide association and other genetic association studies

Genes (46):
- AFF1 (ALF transcription elongation factor 1)
- ASIC2 (acid sensing ion channel subunit 2)
- ATG16L1 (autophagy related 16 like 1)
- AUH (AU RNA binding methylglutaconyl-CoA hydratase)
- CBLN2 (cerebellin 2 precursor)
- CCDC171 (coiled-coil domain containing 171)
- CFAP45 (cilia and flagella associated protein 45)
- DCHS2 (dachsous cadherin-related 2)
- DGKD (diacylglycerol kinase delta)
- EPCIP (exosomal polycystin 1 interacting protein)
- EXOC6 (exocyst complex component 6)
- FAM234A (family with sequence similarity 234 member A)
- FRMD6 (FERM domain containing 6)
- H2BC4 (H2B clustered histone 4)
- HJURP (Holliday junction recognition protein)
- HLA-DRB1 (major histocompatibility complex, class II, DR beta 1)
- JMJD1C (jumonji domain containing 1C)
- MGAT4D (MGAT4 family member D)
- MGLL (monoglyceride lipase)
- MROH2A (maestro heat like repeat family member 2A)
- PCCB (propionyl-CoA carboxylase subunit beta)
- POU6F2 (POU class 6 homeobox 2)
- ROM1 (retinal outer segment membrane protein 1)
- SAG (S-antigen visual arrestin)
- SCARB1 (scavenger receptor class B member 1)
- SLC67A1 (solute carrier family 67 member 1)
- SLCO1A2 (solute carrier organic anion transporter family member 1A2)
- SLCO1B1 (solute carrier organic anion transporter family member 1B1)
- SLCO1B3 (solute carrier organic anion transporter family member 1B3)
- STEAP1B (STEAP family member 1B)
- TDRP (testis development related protein)
- TKTL1 (transketolase like 1)
- TMEM187 (transmembrane protein 187)
- TMPRSS6 (transmembrane serine protease 6)
- TRPM8 (transient receptor potential cation channel subfamily M member 8)
- UGT1A1 (UDP glucuronosyltransferase family 1 member A1)
- UGT1A10 (UDP glucuronosyltransferase family 1 member A10)
- UGT1A3 (UDP glucuronosyltransferase family 1 member A3)
- UGT1A4 (UDP glucuronosyltransferase family 1 member A4)
- UGT1A5 (UDP glucuronosyltransferase family 1 member A5)
- UGT1A6 (UDP glucuronosyltransferase family 1 member A6)
- UGT1A7 (UDP glucuronosyltransferase family 1 member A7)
- UGT1A8 (UDP glucuronosyltransferase family 1 member A8)
- UGT1A9 (UDP glucuronosyltransferase family 1 member A9)
- USP40 (ubiquitin specific peptidase 40)
- ZNF98 (zinc finger protein 98)

Gene list: Bilirubin Measurement
A bilirubin measurement is a quantification of bilirubin typically measured in serum. (Experimental Factor Ontology, EFO_0004570)
Link: https://www.disgenet.org/browser/0/1/0/C0344395
